# organic cyclic compound catabolic process

Organism: Homo sapiens
Source: Harmonizome dataset GO Biological Process Annotations 2023
Set type: biological process
Association: gene-biological process associations from curated gene annotations
Measurement: association by literature curation

The chemical reactions and pathways resulting in the breakdown of organic cyclic compound. (Gene Ontology, GO_1901361)

Genes (12):
CYP1A2, HOGA1, EPHX2, PRODH, ACAA1, CYP3A4, CYP2F1, HSD17B14, HSD11B1, ALDH4A1, GOT2, STS

Link: http://amigo.geneontology.org/amigo/term/GO_1901361
